Organism: Caenorhabditis elegans
Source: WormEnrichr library GO Cellular Component AutoRIF Predicted zscore
Set type: genes predicted for the term from their co-expression with genes already linked to it

Genes (200):
aat-3, acin-1, adr-1, afd-1, ain-2, alg-2, ama-1, ani-1, arid-1, atg-9, atm-1, attf-2, attf-3, bbs-4, bbs-5, bet-1, bet-2, bltp-2, C06B8.7, C14A11.2, C15C6.3, C25A1.15, C33A12.3, C35E7.5, C52B9.8,
C56E6.4, cam-1, cank-26, cbp-1, ccar-1, cdh-4, cec-5, cec-8, ceh-45, ceh-53, chd-3, chd-7, chdp-1, citk-1, cmtr-1, cnk-1, cnt-2, coh-1, col-99, crb-1, D1046.16, ddr-2, din-1, dip-2, dnj-27,
dot-1.1, dpy-21, dpy-22, dpy-23, dpy-28, efl-1, efn-4, elks-1, emb-5, epg-7, F21A9.2, F21F12.2, F27D9.4, F32D1.3, F33H2.3, F44F1.6, F46H5.4, F53H1.4, F59A1.19, famh-161, fbxc-40, fust-1, gck-4, gei-4, gei-8,
gid-7, grdn-1, gtnt-50, H05C05.1, hcp-6, hel-1, his-31, his-32, his-54, hmr-1, hrpr-1, hrpu-1, hrpu-2, icp-1, jac-1, jmjd-2, K02E7.7, K05C4.10, K09E9.3, K09F5.4, kle-2, lem-2, let-418, let-526, let-765,
lgl-1, lin-15B, lin-38, lin-66, mab-20, magu-1, mcd-1, mep-1, mks-6, nono-1, npp-3, npp-8, nurf-1, pad-2, pbrm-1, pcmd-1, pfs-2, phf-10, phm-2, plx-1, pop-1, ppm-1.D, ppm-1.G, pqe-1, pqn-41,
pqn-65, pqn-80, pqn-87, prp-6, R04E5.9, R09D1.12, rbc-2, rga-4, rga-9, sam-10, sas-1, sax-3, sdc-1, sdc-3, set-16, set-26, sftb-1, smc-3, smk-1, smrd-1, snrp-200, sop-2, sop-3, spat-3, spc-1,
spr-4, spt-5, src-1, ssl-1, sup-26, swsn-1, swsn-4, swsn-7, T19C9.10, T28D9.11, taf-1, taf-3, tam-1, ten-1, tftc-1, tol-1, top-2, tres-1, tsct-2, unc-33, vab-15, vps-50, W02B3.3, W04H10.5, WBGene00013099,
WBGene00015275, WBGene00017953, wve-1, xrn-1, Y26D4A.15, Y39G10AR.11, Y43F8C.3, Y46H3C.7, Y48G9A.12, Y49A10A.2, Y50D7A.8, Y54G2A.27, Y59A8B.24, Y61A9LA.3, Y71G12B.13, Y71G12B.31, Y73B3A.20, Y75B8A.8, Y77E11A.7, Y79H2A.3, Y92H12BR.7, zfr-1, ZK1053.4, zoo-1, ztf-11

Set: U6 snRNP (GO:0005688)
